Organism: Caenorhabditis elegans
Source: Alliance of Genome Resources disease annotations
Evidence codes: IEA electronic annotation

Associated genes (2):
- aex-6 (small monomeric GTPase): implicated via orthology, IEA based on Rab27a (Mmu)
- apd-3 (AP-3 complex subunit delta;AP-3 complex subunit delta domain-containing protein): implicated via orthology, IEA based on Ap3d1 (Mmu)

Disease: Hermansky-Pudlak syndrome 1
A Hermansky-Pudlak syndrome that has material basis in homozygous or compound heterozygous mutation in the HPS1 gene on chromosome 10q24.
Identifier: DOID:0060539
Synonyms: albinism with hemorrhagic diathesis and pigmented reticuloendothelial cells; delta storage pool disease; HPS1; HPS1-RELATED CONDITION
Parent terms: is a Hermansky-Pudlak syndrome; is a Albinism
